Organism: Homo sapiens
Source: KEA3, The Kinase Library library
Content: substrates predicted from peptide-array kinase motifs

Predicted substrates (67):
- ENO1 (enolase 1)
- PECAM1 (platelet and endothelial cell adhesion molecule 1)
- FLT3 (fms related receptor tyrosine kinase 3)
- ARAP2 (ArfGAP with RhoGAP domain, ankyrin repeat and PH domain 2)
- BTLA (B and T lymphocyte associated)
- RIPK1 (receptor interacting serine/threonine kinase 1)
- RPS8 (ribosomal protein S8)
- AHNAK (AHNAK nucleoprotein)
- ACLY (ATP citrate lyase)
- SIGLEC10 (sialic acid binding Ig like lectin 10)
- CD226 (CD226 molecule)
- LAMTOR1 (late endosomal/lysosomal adaptor, MAPK and MTOR activator 1)
- TASOR2 (transcription activation suppressor family member 2)
- ABLIM3 (actin binding LIM protein family member 3)
- ADD2 (adducin 2)
- LILRB2 (leukocyte immunoglobulin like receptor B2)
- ARNT (aryl hydrocarbon receptor nuclear translocator)
- ATG9A (autophagy related 9A)
- RET (ret proto-oncogene)
- PLS3 (plastin 3)
- LARP1 (La ribonucleoprotein 1, translational regulator)
- MFAP1 (microfibril associated protein 1)
- CNOT9 (CCR4-NOT transcription complex subunit 9)
- DLG3 (discs large MAGUK scaffold protein 3)
- SCARF1 (scavenger receptor class F member 1)
- PALMD (palmdelphin)
- DAPP1 (dual adaptor of phosphotyrosine and 3-phosphoinositides 1)
- VAV1 (vav guanine nucleotide exchange factor 1)
- ARHGEF6 (Rac/Cdc42 guanine nucleotide exchange factor 6)
- ARHGEF2 (Rho/Rac guanine nucleotide exchange factor 2)
- LYN (LYN proto-oncogene, Src family tyrosine kinase)
- PTPN6 (protein tyrosine phosphatase non-receptor type 6)
- LCP1 (lymphocyte cytosolic protein 1)
- HNF4A (hepatocyte nuclear factor 4 alpha)
- LSM14B (LSM family member 14B)
- PTPN18 (protein tyrosine phosphatase non-receptor type 18)
- PXN (paxillin)
- GCSAM (germinal center associated signaling and motility)
- SLC20A2 (solute carrier family 20 member 2)
- CD300LF (CD300 molecule like family member f)
- GTF2E1 (general transcription factor IIE subunit 1)
- MCC (MCC regulator of Wnt signaling pathway)
- CHD1 (chromodomain helicase DNA binding protein 1)
- VIPAS39 (VPS33B interacting protein, apical-basolateral polarity regulator, spe-39 homolog)
- CD33 (CD33 molecule)
- MAT2A (methionine adenosyltransferase 2A)
- CRK (CRK proto-oncogene, adaptor protein)
- RASA1 (RAS p21 protein activator 1)
- ARHGAP35 (Rho GTPase activating protein 35)
- CPD (carboxypeptidase D)
- ABLIM1 (actin binding LIM protein 1)
- EPB41 (erythrocyte membrane protein band 4.1)
- DBNL (drebrin like)
- DOK3 (docking protein 3)
- EPB41L2 (erythrocyte membrane protein band 4.1 like 2)
- GCSAML (germinal center associated signaling and motility like)
- ARHGEF40 (Rho guanine nucleotide exchange factor 40)
- CAT (catalase)
- LILRB1 (leukocyte immunoglobulin like receptor B1)
- ERBB3 (erb-b2 receptor tyrosine kinase 3)
- FCRL3 (Fc receptor like 3)
- LILRB3 (leukocyte immunoglobulin like receptor B3)
- POLR2E (RNA polymerase II, I and III subunit E)
- CHD2 (chromodomain helicase DNA binding protein 2)
- CCT8 (chaperonin containing TCP1 subunit 8)
- SKAP1 (src kinase associated phosphoprotein 1)
- TMEM192 (transmembrane protein 192)

Kinase: CTK (megakaryocyte-associated tyrosine kinase)
